Transcription factor: SP2 (Sp2 transcription factor) (part 3 of 4)
Species: Homo sapiens
Database: TFLink, small- and large-scale evidence

Targets, continued:
MTMR1, MTMR10, MTMR11, MTMR12, MTMR14, MTMR2, MTMR3, MTMR4, MTMR7, MTMR8, MTMR9, MTNAP1, MTOR, MTPAP, MTPN, MTR, MTRES1, MTREX, MTRF1, MTRF1L, MTRFR, MTRR, MTSS2, MTTP, MTURN,
MTUS1, MTUS2, MTX1, MTX2, MTX3, MUC1, MUC3A, MUC4, MUL1, MUS81, MUTYH, MVB12A, MVD, MVK, MVP, MX1, MXD1, MXD3, MXD4, MXI1, MXRA7, MXRA8, MYADM, MYB, MYBBP1A,
MYBL1, MYBL2, MYBPC2, MYC, MYCBP, MYCBP2, MYCL, MYCN, MYD88, MYDGF, MYEOV, MYG1, MYH10, MYH14, MYH7B, MYH9, MYL11, MYL12A, MYL12B, MYL3, MYL5, MYL6, MYL6B, MYLIP, MYNN,
MYO10, MYO15A, MYO15B, MYO18A, MYO18B, MYO19, MYO1B, MYO1C, MYO1D, MYO1E, MYO1H, MYO3A, MYO5A, MYO5B, MYO5C, MYO6, MYO9A, MYO9B, MYOCD, MYOD1, MYOF, MYOM2, MYORG, MYPOP, MYRF,
MYRIP, MYSM1, MYZAP, MZF1, MZT1, MZT2A, MZT2B, N4BP1, N4BP2, N4BP2L1, N4BP2L2, N4BP3, NAA10, NAA15, NAA16, NAA20, NAA25, NAA30, NAA35, NAA38, NAA40, NAA50, NAA60, NAA80, NAAA,
NAB1, NAB2, NABP1, NABP2, NACA, NACAD, NACC1, NACC2, NADK, NADK2, NADSYN1, NAE1, NAF1, NAGA, NAGK, NAGLU, NAGPA, NAGS, NAIF1, NALF2, NAMPT, NANOS1, NANOS3, NANP, NANS,
NAP1L1, NAP1L2, NAP1L3, NAP1L4, NAP1L6P, NAPA, NAPB, NAPEPLD, NAPG, NAPRT, NARF, NARS1, NARS2, NASP, NAT1, NAT10, NAT14, NAT16, NAT9, NAV1, NAV2, NAXD, NAXE, NBDY, NBEA,
NBEAL1, NBEAL2, NBL1, NBN, NBPF1, NBPF11, NBPF12, NBPF14, NBPF15, NBPF19, NBPF3, NBPF9, NBR1, NCAM1, NCAPD2, NCAPD3, NCAPG, NCAPG2, NCAPH, NCAPH2, NCBP1, NCBP2, NCBP2AS2, NCBP2L, NCBP3,
NCCRP1, NCDN, NCEH1, NCK1, NCK2, NCKAP1L, NCKAP5L, NCKIPSD, NCLN, NCOA1, NCOA2, NCOA3, NCOA4, NCOA6, NCOA7, NCOR1, NCOR2, NCR3LG1, NCS1, NCSTN, NDC1, NDC80, NDE1, NDEL1, NDFIP1,
NDFIP2, NDNF, NDOR1, NDRG1, NDRG2, NDRG4, NDST1, NDST2, NDST3, NDST4, NDUFA1, NDUFA10, NDUFA11, NDUFA12, NDUFA13, NDUFA2, NDUFA3, NDUFA5, NDUFA6, NDUFA7, NDUFA8, NDUFA9, NDUFAB1, NDUFAF1, NDUFAF2,
NDUFAF3, NDUFAF4, NDUFAF5, NDUFAF6, NDUFAF7, NDUFAF8, NDUFB1, NDUFB10, NDUFB11, NDUFB2, NDUFB3, NDUFB4, NDUFB5, NDUFB6, NDUFB7, NDUFB8, NDUFB9, NDUFC1, NDUFC2, NDUFC2-KCTD14, NDUFS1, NDUFS2, NDUFS3, NDUFS5, NDUFS6,
NDUFS7, NDUFS8, NDUFV1, NDUFV2, NDUFV3, NEBL, NECAB3, NECAP1, NECAP2, NECTIN1, NECTIN2, NECTIN3, NECTIN4, NEDD1, NEDD4, NEDD4L, NEDD8, NEDD8-MDP1, NEDD9, NEFH, NEFL, NEIL1, NEIL2, NEIL3, NEK1,
NEK10, NEK11, NEK2, NEK4, NEK5, NEK7, NEK8, NEK9, NELFA, NELFB, NELFCD, NELFE, NELL2, NEMP1, NEMP2, NENF, NEO1, NES, NET1, NEU1, NEU3, NEURL1, NEURL1B, NEURL2, NEURL3,
NEURL4, NEUROD1, NEUROD2, NEUROD4, NEUROG1, NEUROG2, NEUROG3, NEXN, NF1, NF2, NFAT5, NFATC1, NFATC2, NFATC2IP, NFATC3, NFATC4, NFE2, NFE2L1, NFE2L2, NFE2L3, NFIA, NFIB, NFIC, NFIL3, NFKB1,
NFKB2, NFKBIA, NFKBIB, NFKBID, NFKBIE, NFKBIL1, NFKBIZ, NFRKB, NFS1, NFU1, NFX1, NFXL1, NFYA, NFYB, NFYC, NGDN, NGEF, NGFR, NGLY1, NGRN, NHEJ1, NHERF1, NHERF2, NHLRC2, NHLRC3,
NHLRC4, NHP2, NHS, NHSL1, NHSL2, NHSL3, NIBAN1, NIBAN2, NIBAN3, NICN1, NICOL1, NID1, NID2, NIF3L1, NIFK, NIM1K, NIN, NINJ1, NINL, NIP7, NIPA1, NIPA2, NIPAL1, NIPAL2, NIPAL3,
NIPAL4, NIPBL, NIPSNAP1, NIPSNAP2, NIPSNAP3A, NISCH, NIT1, NIT2, NKAIN1, NKAIN3, NKAIN4, NKAP, NKAPD1, NKD1, NKD2, NKIRAS1, NKIRAS2, NKRF, NKTR, NKX2-1, NKX2-2, NKX2-3, NKX2-5, NKX3-1, NKX3-2,
NKX6-1, NKX6-2, NLE1, NLGN1, NLGN2, NLK, NLN, NLRP1, NLRP14, NLRX1, NMB, NMD3, NME1, NME2, NME3, NME4, NME6, NME7, NME9, NMNAT1, NMNAT3, NMRAL1, NMRK1, NMRK2, NMT1,
NMT2, NMU, NNT, NOA1, NOAZFP, NOC2L, NOC3L, NOC4L, NOCT, NOD1, NOG, NOL10, NOL11, NOL12, NOL3, NOL4, NOL4L, NOL6, NOL7, NOL8, NOL9, NOLC1, NOM1, NOMO1, NOMO2,
NOMO3, NONO, NOP10, NOP14, NOP16, NOP2, NOP53, NOP56, NOP58, NOP9, NOPCHAP1, NOS1AP, NOS3, NOSIP, NOTCH1, NOTCH2, NOTCH2NLA, NOTCH3, NOVA1, NOVA2, NOXA1, NOXO1, NPAS1, NPAS3, NPAS4,
NPAT, NPBWR2, NPC1, NPC2, NPDC1, NPEPPS, NPHP1, NPHP3, NPHP4, NPHS1, NPIPB2, NPLOC4, NPM1, NPM3, NPNT, NPPC, NPR1, NPR3, NPRL2, NPRL3, NPTN, NPTX1, NPTX2, NPTXR, NPW,
NQO1, NQO2, NR0B2, NR1D1, NR1D2, NR1H2, NR1H3, NR2C1, NR2C2, NR2C2AP, NR2E1, NR2F1, NR2F6, NR3C1, NR3C2, NR4A1, NR4A2, NR4A3, NR5A2, NR6A1, NRARP, NRAS, NRBF2, NRBP1, NRBP2,
NRCAM, NRDC, NRDE2, NREP, NRF1, NRG2, NRG3, NRGN, NRIP1, NRL, NRM, NRN1, NRN1L, NRP1, NRP2, NRSN2, NRTN, NRXN2, NRXN3, NSA2, NSD1, NSD2, NSD3, NSDHL, NSFL1C,
NSG1, NSL1, NSMAF, NSMCE1, NSMCE2, NSMCE4A, NSMF, NSUN2, NSUN3, NSUN4, NSUN5, NSUN6, NT5C, NT5C1A, NT5C2, NT5C3A, NT5DC1, NT5DC2, NT5DC3, NT5E, NT5M, NTAN1, NTAQ1, NTF4, NTHL1,
NTM, NTMT1, NTN1, NTN3, NTN4, NTNG1, NTNG2, NTPCR, NTRK1, NTRK3, NTSR1, NUAK2, NUB1, NUBP1, NUBP2, NUCB1, NUCB2, NUCKS1, NUCLEOLIN, NUDC, NUDCD1, NUDCD2, NUDCD3, NUDT1, NUDT10,
NUDT11, NUDT12, NUDT13, NUDT14, NUDT15, NUDT16, NUDT16L1, NUDT17, NUDT18, NUDT19, NUDT2, NUDT21, NUDT22, NUDT3, NUDT4, NUDT4B, NUDT5, NUDT6, NUDT7, NUDT8, NUDT9, NUF2, NUFIP1, NUFIP2, NUMA1,
NUMB, NUMBL, NUP107, NUP133, NUP153, NUP155, NUP160, NUP188, NUP205, NUP210, NUP214, NUP35, NUP37, NUP42, NUP43, NUP50, NUP54, NUP58, NUP62, NUP62CL, NUP85, NUP88, NUP93, NUP98, NUPR1,
NUS1, NUSAP1, NUTF2, NUTM1, NVL, NWD1, NXF1, NXN, NXNL2, NXPE3, NXPH2, NXPH3, NXPH4, NXT1, NXT2, NYAP1, OAF, OARD1, OASL, OAT, OAZ1, OAZ2, OAZ3, OBI1, OBSCN,
OBSCN-AS1, OBSL1, OCA2, OCC1, OCEL1, OCIAD1, OCIAD2, OCLN, ODAD1, ODAD2, ODAD3, ODAD4, ODC1, ODF2, ODF2L, ODR4, OFD1, OGA, OGDH, OGDHL, OGFOD1, OGFOD2, OGFOD3, OGFR, OGFRL1,
OGG1, OGT, OIP5, OLA1, OLFM1, OLFM2, OLFML2A, OLFML2B, OLFML3, OLIG1, OLIG2, OMA1, ONECUT1, ONECUT2, OPA1, OPA3, OPHN1, OPLAH, OPN3, OPRD1, OPRK1, OPRL1, OPTN, ORAI1, ORAI2,
ORAI3, ORC1, ORC2, ORC3, ORC4, ORC5, ORC6, ORMDL1, ORMDL2, ORMDL3, OS9, OSBP, OSBP2, OSBPL10, OSBPL11, OSBPL1A, OSBPL2, OSBPL3, OSBPL5, OSBPL6, OSBPL7, OSBPL8, OSBPL9, OSCP1, OSER1,
OSGEP, OSGEPL1, OSGIN1, OSGIN2, OSMR, OSR2, OST4, OSTC, OSTF1, OSTM1, OTOF, OTOG, OTOP2, OTUB1, OTUB2, OTUD1, OTUD3, OTUD4, OTUD5, OTUD6B, OTUD7A, OTUD7B, OTULIN, OTULINL, OTX1,
OVCA2, OVOL2, OXA1L, OXCT1, OXGR1, OXLD1, OXNAD1, OXR1, OXSM, OXSR1, P2RX1, P2RX2, P2RX4, P2RX5, P2RX6, P2RX7, P2RY11, P2RY2, P3H1, P3H2, P3H3, P3H4, P4HA1, P4HA2, P4HA3,
P4HB, P4HTM, PA2G4, PAAF1, PAAT, PABIR1, PABIR2, PABIR3, PABPC1, PABPC1L, PABPC4, PABPN1, PACC1, PACRG, PACRGL, PACS1, PACS2, PACSIN1, PACSIN2, PACSIN3, PADI2, PADI3, PAF1, PAFAH1B1, PAFAH1B2,
PAFAH1B3, PAFAH2, PAG1, PAGR1, PAICS, PAIP1, PAIP2, PAIP2B, PAK1, PAK1IP1, PAK2, PAK3, PAK4, PAK5, PAK6, PALB2, PALD1, PALLD, PALM, PALM2AKAP2, PALM3, PALS1, PALS2, PAM, PAM16,
PAMR1, PAN2, PAN3, PANK1, PANK2, PANK3, PANK4, PANO1, PANX1, PANX2, PAOX, PAPLN, PAPOLA, PAPOLG, PAPSS1, PAPSS2, PAQR3, PAQR4, PAQR5, PAQR6, PAQR8, PAQR9, PARD3, PARD3B, PARD6A,
PARD6B, PARD6G, PARG, PARK7, PARL, PARN, PARP1, PARP10, PARP11, PARP14, PARP16, PARP2, PARP3, PARP4, PARP6, PARP8, PARP9, PARPBP, PARS2, PARVA, PASK, PATJ, PATL1, PATL2, PATZ1,
PAWR, PAX2, PAX3, PAX6, PAX9, PAXBP1, PAXIP1, PAXX, PBDC1, PBK, PBLD, PBRM1, PBX1, PBX2, PBX3, PBX4, PBXIP1, PC, PCBD1, PCBD2, PCBP1, PCBP2, PCBP3, PCBP4, PCCA,
PCCB, PCDH1, PCDH10, PCDH17, PCDH18, PCDH19, PCDH7, PCDH8, PCDH9, PCDHAC1, PCDHAC2, PCDHGC3, PCED1A, PCF11, PCGF1, PCGF2, PCGF3, PCGF5, PCGF6, PCID2, PCIF1, PCK1, PCK2, PCLAF, PCLO,
PCM1, PCMT1, PCMTD1, PCMTD2, PCNA, PCNP, PCNT, PCNX1, PCNX2, PCNX3, PCNX4, PCOLCE, PCOLCE2, PCP4L1, PCSK2, PCSK4, PCSK5, PCSK6, PCSK7, PCTP, PCYOX1, PCYOX1L, PCYT1A, PCYT2, PDAP1,
PDCD1, PDCD10, PDCD11, PDCD2, PDCD2L, PDCD4, PDCD5, PDCD6, PDCD6IP, PDCD7, PDCL, PDCL3, PDE10A, PDE11A, PDE12, PDE1B, PDE3A, PDE3B, PDE4A, PDE4C, PDE4D, PDE4DIP, PDE5A, PDE6D, PDE7A,
PDE7B, PDE8A, PDE8B, PDE9A, PDF, PDGFA, PDGFB, PDGFC, PDGFD, PDGFRB, PDHA1, PDHB, PDHX, PDIA3, PDIA4, PDIA5, PDIA6, PDIK1L, PDK1, PDK2, PDK3, PDK4, PDLIM1, PDLIM3, PDLIM4,
PDLIM5, PDLIM7, PDP1, PDP2, PDPK1, PDPN, PDPR, PDRG1, PDS5A, PDS5B, PDSS1, PDSS2, PDX1, PDXDC1, PDXK, PDXP, PDZD11, PDZD2, PDZD4, PDZD7, PDZD8, PEA15, PEAK1, PEAK3, PEBP1,
PEBP4, PECR, PEDS1, PEDS1-UBE2V1, PEF1, PEG10, PELI1, PELI2, PELI3, PELO, PELP1, PEMT, PEPD, PER1, PER2, PER3, PERM1, PERP, PES1, PET100, PEX1, PEX10, PEX11A, PEX11B, PEX11G,
PEX12, PEX13, PEX14, PEX16, PEX19, PEX2, PEX26, PEX3, PEX39, PEX5, PEX6, PEX7, PFAS, PFDN1, PFDN2, PFDN5, PFDN6, PFKFB1, PFKFB2, PFKFB3, PFKFB4, PFKL, PFKM, PFKP, PFN1,
PFN2, PFN4, PGAM1, PGAM5, PGAP1, PGAP2, PGAP3, PGAP4, PGAP6, PGBD1, PGBD2, PGBD3, PGBD4, PGBD5, PGD, PGF, PGGHG, PGGT1B, PGK1, PGK2, PGLS, PGLYRP2, PGM1, PGM2, PGM2L1,
PGM3, PGM5, PGP, PGPEP1, PGR, PGRMC1, PGRMC2, PGS1, PHACTR2, PHACTR3, PHACTR4, PHAF1, PHAX, PHB1, PHB2, PHC1, PHC2, PHC3, PHETA1, PHF1, PHF10, PHF11, PHF12, PHF13, PHF14,
PHF19, PHF2, PHF20, PHF20L1, PHF21A, PHF21B, PHF23, PHF24, PHF3, PHF5A, PHF6, PHF7, PHF8, PHGDH, PHIP, PHKA1, PHKA2, PHKB, PHKG2, PHLDA1, PHLDA2, PHLDA3, PHLDB1, PHLDB2, PHLDB3,
PHLPP1, PHLPP2, PHOSPHO1, PHOSPHO2, PHPT1, PHRF1, PHTF1, PHTF2, PHYH, PHYHD1, PHYHIP, PHYKPL, PI4K2A, PI4K2B, PI4KA, PI4KB, PIANP, PIAS1, PIAS2, PIAS3, PIAS4, PIBF1, PICALM, PICK1, PIDD1,
PIERCE1, PIERCE2, PIEZO1, PIEZO2, PIF1, PIGA, PIGB, PIGBOS1, PIGC, PIGF, PIGG, PIGH, PIGL, PIGM, PIGN, PIGO, PIGP, PIGQ, PIGS, PIGT, PIGU, PIGV, PIGW, PIGX, PIGY,
PIGZ, PIH1D1, PIH1D2, PIK3AP1, PIK3C2A, PIK3C2B, PIK3C3, PIK3CA, PIK3CB, PIK3CD, PIK3IP1, PIK3R1, PIK3R2, PIK3R3, PIK3R4, PIK3R5, PIKFYVE, PILRA, PIM1, PIM2, PIM3, PIMREG, PIN1, PIN4, PINK1,
PINLYP, PINX1, PIP4K2A, PIP4K2B, PIP4K2C, PIP4P1, PIP4P2, PIP5K1A, PIP5K1B, PIP5K1C, PIP5KL1, PIPOX, PIR, PISD, PITHD1, PITPNA, PITPNB, PITPNC1, PITPNM1, PITPNM2, PITPNM3, PITRM1, PITX1, PITX2, PITX3,
PIWIL2, PIWIL4, PJA1, PJA2, PJVK, PKD1, PKD2, PKDCC, PKHD1, PKIB, PKIG, PKM, PKMYT1, PKN1, PKN2, PKN3, PKNOX1, PKNOX2, PKP2, PKP3, PKP4, PLA2G12A, PLA2G15, PLA2G3, PLA2G4B,
PLA2G6, PLA2G7, PLAA, PLAAT1, PLAAT3, PLAC1, PLAC8, PLAG1, PLAGL1, PLAGL2, PLAT, PLAU, PLAUR, PLBD2, PLCB3, PLCB4, PLCD1, PLCD3, PLCG1, PLCG2, PLCH2, PLCL1, PLCL2, PLCXD1, PLCXD2,
PLD1, PLD2, PLD3, PLD5, PLD6, PLEC, PLEKHA2, PLEKHA3, PLEKHA4, PLEKHA5, PLEKHA6, PLEKHA7, PLEKHA8, PLEKHB1, PLEKHB2, PLEKHD1, PLEKHF1, PLEKHF2, PLEKHG1, PLEKHG2, PLEKHG3, PLEKHG4, PLEKHG4B, PLEKHG5, PLEKHG6,
PLEKHH1, PLEKHH2, PLEKHH3, PLEKHJ1, PLEKHM1, PLEKHM2, PLEKHM3, PLEKHN1, PLEKHO1, PLEKHO2, PLGRKT, PLIN3, PLIN5, PLK1, PLK2, PLK3, PLK4, PLLP, PLOD1, PLOD2, PLOD3, PLP1, PLP2, PLPBP, PLPP1,
PLPP2, PLPP3, PLPP4, PLPP5, PLPP6, PLPPR2, PLPPR5, PLRG1, PLS1, PLS3, PLSCR1, PLSCR3, PLSCR4, PLTP, PLXDC1, PLXDC2, PLXNA2, PLXNA3, PLXNB1, PLXNB2, PLXNB3, PLXNC1, PLXND1, PM20D2, PMAIP1,
PMEL, PMEPA1, PMF1, PMIS2, PML, PMM1, PMM2, PMP22, PMPCA, PMPCB, PMS1, PMS2, PMVK, PNCK, PNISR, PNKD, PNKP, PNMA1, PNMA2, PNMA8B, PNMT, PNN, PNO1, PNP, PNPLA2,
PNPLA3, PNPLA6, PNPLA7, PNPLA8, PNPO, PNPT1, PNRC1, PNRC2, POC1A, POC1B, POC5, PODNL1, PODXL, PODXL2, POFUT1, POFUT2, POFUT3, POFUT4, POGK, POGLUT1, POGLUT2, POGLUT3, POGZ, POLA1, POLA2,
POLB, POLD1, POLD2, POLD3, POLD4, POLDIP2, POLDIP3, POLE, POLE2, POLE3, POLE4, POLG, POLG2, POLH, POLI, POLK, POLL, POLM, POLN, POLQ, POLR1A, POLR1B, POLR1C, POLR1D, POLR1E,
POLR1F, POLR1G, POLR1H, POLR2A, POLR2B, POLR2C, POLR2D, POLR2E, POLR2F, POLR2G, POLR2H, POLR2I, POLR2J, POLR2J2, POLR2J3, POLR2K, POLR2L, POLR2M, POLR3A, POLR3B, POLR3C, POLR3D, POLR3E, POLR3F, POLR3G,
POLR3GL, POLR3H, POLR3K, POLRMT, POM121, POM121C, POMGNT1, POMK, POMP, POMT1, POMT2, PON2, POP1, POP4, POP5, POP7, PORCN, POT1, POU2F1, POU2F2, POU3F1, POU3F2, POU3F3, POU3F4, POU4F2,
POU5F1, POU6F1, PPA1, PPAN, PPARA, PPARD, PPARG, PPARGC1A, PPARGC1B, PPAT, PPCDC, PPCS, PPDPF, PPEF1, PPFIA1, PPFIA3, PPFIA4, PPFIBP1, PPFIBP2, PPHLN1, PPIA, PPIB, PPIC, PPID, PPIE,
PPIF, PPIG, PPIH, PPIL1, PPIL2, PPIL3, PPIL4, PPIL6, PPIP5K2, PPL, PPM1A, PPM1B, PPM1D, PPM1F, PPM1G, PPM1H, PPM1J, PPM1K, PPM1L, PPM1M, PPM1N, PPME1, PPOX, PPP1CA, PPP1CB,
PPP1CC, PPP1R10, PPP1R11, PPP1R12A, PPP1R12B, PPP1R12C, PPP1R13B, PPP1R13L, PPP1R14A, PPP1R14B, PPP1R14C, PPP1R15A, PPP1R15B, PPP1R16A, PPP1R16B, PPP1R18, PPP1R2, PPP1R21, PPP1R26, PPP1R35, PPP1R37, PPP1R3B, PPP1R3C, PPP1R3D, PPP1R3E,
PPP1R3F, PPP1R3G, PPP1R7, PPP1R8, PPP1R9A, PPP1R9B, PPP2CA, PPP2CB, PPP2R1A, PPP2R1B, PPP2R2A, PPP2R2B, PPP2R2C, PPP2R2D, PPP2R3A, PPP2R3B, PPP2R3C, PPP2R5A, PPP2R5B, PPP2R5C, PPP2R5D, PPP2R5E, PPP3CA, PPP3CC, PPP3R1,
PPP4C, PPP4R1, PPP4R2, PPP4R3A, PPP4R3B, PPP4R4, PPP5C, PPP5D1P, PPP6C, PPP6R1, PPP6R2, PPP6R3, PPRC1, PPT1, PPT2, PPTC7, PPWD1, PQBP1, PRADC1, PRAF2, PRAG1, PRAME, PRC1, PRCC, PRCD,
PRCP, PRDM1, PRDM10, PRDM11, PRDM16, PRDM2, PRDM4, PRDM5, PRDM6, PRDM8, PRDM9, PRDX1, PRDX2, PRDX3, PRDX5, PRDX6, PREB, PRELID1, PRELID2, PRELID3A, PRELID3B, PREP, PREPL, PREX1, PRH1,
PRICKLE1, PRICKLE2, PRICKLE3, PRICKLE4, PRIM1, PRIM2, PRIMA1, PRIMPOL, PRKAA1, PRKAA2, PRKAB1, PRKAB2, PRKACA, PRKACB, PRKAG1, PRKAG2, PRKAR1A, PRKAR1B, PRKAR2A, PRKAR2B, PRKCA, PRKCB, PRKCD, PRKCE, PRKCG,
PRKCH, PRKCI, PRKCQ, PRKCSH, PRKCZ, PRKD1, PRKD2, PRKD3, PRKDC, PRKG1, PRKN, PRKRA, PRKRIP1, PRMT1, PRMT2, PRMT2IP, PRMT3, PRMT5, PRMT6, PRMT7, PRMT8, PRMT9, PRNP, PROCA1, PROCR,
PROKR1, PROM1, PRORP, PROS1, PROSER1, PROSER3, PROX1, PRP4K, PRPF18, PRPF19, PRPF3, PRPF31, PRPF38A, PRPF38B, PRPF39, PRPF4, PRPF40A, PRPF40B, PRPF6, PRPF8, PRPH, PRPS1, PRPS2, PRPSAP1, PRPSAP2,
PRR11, PRR12, PRR13, PRR14, PRR14L, PRR15, PRR19, PRR29, PRR3, PRR34, PRR35, PRR36, PRR4, PRR5, PRR5-ARHGAP8, PRR5L, PRRC1, PRRC2A, PRRC2B, PRRC2C, PRRG1, PRRG2, PRRG4, PRRT1, PRRT2,
PRRT3, PRRT4, PRRX2, PRSS12, PRSS16, PRSS22, PRSS23, PRSS27, PRSS35, PRSS36, PRSS56, PRSS8, PRTG, PRUNE1, PRUNE2, PRXL2A, PRXL2B, PRXL2C, PSAP, PSAT1, PSCA, PSD, PSD2, PSD3, PSD4,
PSEN1, PSEN2, PSENEN, PSIP1, PSKH1, PSMA1, PSMA2, PSMA3, PSMA4, PSMA5, PSMA6, PSMA7, PSMB1, PSMB10, PSMB3, PSMB4, PSMB5, PSMB6, PSMB7, PSMB8, PSMB9, PSMC1, PSMC2, PSMC3, PSMC3IP,
PSMC4, PSMC5, PSMC6, PSMD1, PSMD10, PSMD11, PSMD12, PSMD13, PSMD14, PSMD2, PSMD3, PSMD4, PSMD6, PSMD7, PSMD8, PSMD9, PSME1, PSME2, PSME3, PSME3IP1, PSME4, PSMF1, PSMG1, PSMG2, PSMG3,
PSMG4, PSPC1, PSPH, PSRC1, PSTK, PSTPIP1, PTAFR, PTBP1, PTBP2, PTBP3, PTCD1, PTCD2, PTCD3, PTCH1, PTCH2, PTDSS1, PTDSS2, PTEN, PTER, PTF1A, PTGDS, PTGER1, PTGER2, PTGER3, PTGER4,
PTGES, PTGES2, PTGES3, PTGES3L, PTGFRN, PTGIR, PTGIS, PTGR1, PTGR2, PTGR3, PTGS2, PTH1R, PTHLH, PTK2, PTK2B, PTK6, PTK7, PTMA, PTMS, PTN, PTOV1, PTP4A1, PTP4A2, PTPA, PTPDC1,
PTPMT1, PTPN1, PTPN11, PTPN12, PTPN13, PTPN14, PTPN18, PTPN2, PTPN21, PTPN23, PTPN3, PTPN4, PTPN5, PTPN6, PTPN7, PTPN9, PTPRA, PTPRB, PTPRCAP, PTPRD, PTPRE, PTPRF, PTPRH, PTPRJ, PTPRK,
PTPRM, PTPRN, PTPRS, PTPRU, PTRH1, PTRH2, PTRHD1, PTS, PTTG1, PTTG1IP, PUDP, PUF60, PUM1, PUM2, PUM3, PURA, PURB, PURG, PUS1, PUS10, PUS7, PUS7L, PUSL1, PVALB, PVR,
PWP1, PWP2, PWWP2A, PWWP2B, PWWP3A, PXDC1, PXDN, PXMP2, PXMP4, PXN, PXT1, PYCR1, PYCR2, PYCR3, PYGB, PYGL, PYGM, PYGO1, PYGO2, PYM1, PYROXD1, PYROXD2, PYURF, PYY, QARS1,
QDPR, QKI, QNG1, QPCT, QPCTL, QPRT, QRFPR, QRICH1, QRSL1, QSER1, QSOX1, QSOX2, QTGAL, QTMAN, QTRT1, QTRT2, R3HCC1, R3HCC1L, R3HDM1, R3HDM2, R3HDM4, RAB10, RAB11A, RAB11B, RAB11FIP1,
RAB11FIP2, RAB11FIP3, RAB11FIP4, RAB11FIP5, RAB12, RAB13, RAB14, RAB15, RAB18, RAB1A, RAB1B, RAB20, RAB21, RAB22A, RAB23, RAB24, RAB26, RAB27A, RAB27B, RAB28, RAB2A, RAB2B, RAB30, RAB31, RAB32,
RAB33B, RAB34, RAB35, RAB36, RAB37, RAB38, RAB39A, RAB3A, RAB3B, RAB3C, RAB3D, RAB3GAP1, RAB3GAP2, RAB3IL1, RAB3IP, RAB40B, RAB40C, RAB43, RAB4A, RAB4B, RAB5A, RAB5B, RAB5C, RAB5IF, RAB6A,
RAB6B, RAB7A, RAB8A, RAB8B, RAB9A, RAB9B, RABAC1, RABEP1, RABEP2, RABEPK, RABGAP1, RABGAP1L, RABGEF1, RABGGTA, RABGGTB, RABIF, RABL2A, RABL2B, RABL3, RABL6, RAC1, RAC2, RAC3, RACGAP1, RACK1,
RAD1, RAD17, RAD18, RAD21, RAD21L1, RAD23A, RAD23B, RAD50, RAD51, RAD51AP1, RAD51AP2, RAD51B, RAD51C, RAD51D, RAD52, RAD54B, RAD54L, RAD9A, RAD9B, RADIL, RADX, RAE1, RAET1G, RAF1, RAG1,
RAI1, RAI14, RAI2, RALA, RALB, RALBP1, RALGAPA2, RALGAPB, RALGDS, RALGPS1, RALGPS2, RALY, RAMAC, RAN, RANBP1, RANBP10, RANBP17, RANBP2, RANBP3, RANBP3L, RANBP6, RANBP9, RANGAP1, RANGRF, RAP1A,
RAP1B, RAP1GAP, RAP1GAP2, RAP1GDS1, RAP2A, RAP2B, RAP2C, RAPGEF1, RAPGEF2, RAPGEF3, RAPGEF4, RAPGEF5, RAPGEF6, RAPH1, RARA, RARB, RARG, RARS1, RARS2, RASA1, RASA2, RASA3, RASA4, RASAL1, RASAL2,
RASAL3, RASD1, RASD2, RASEF, RASGEF1A, RASGEF1B, RASGRF1, RASGRF2, RASGRP2, RASGRP4, RASIP1, RASL10A, RASL10B, RASL11A, RASL11B, RASSF1, RASSF10, RASSF2, RASSF3, RASSF4, RASSF5, RASSF6, RASSF7, RASSF8, RAVER1,
RAVER2, RB1, RB1CC1, RBAK, RBAK-RBAKDN, RBBP4, RBBP5, RBBP6, RBBP7, RBBP8, RBBP9, RBCK1, RBFA, RBFOX2, RBFOX3, RBIS, RBKS, RBL1, RBL2, RBM10, RBM11, RBM12, RBM12B, RBM14, RBM15,
RBM15B, RBM17, RBM18, RBM19, RBM20, RBM22, RBM23, RBM25, RBM27, RBM28, RBM3, RBM33, RBM34, RBM38, RBM39, RBM4, RBM42, RBM45, RBM47, RBM48, RBM4B, RBM5, RBM6, RBM7, RBM8A,
RBMS1, RBMS2, RBMS3, RBMX, RBMX2, RBMXL1, RBP1, RBP5, RBP7, RBPJ, RBPMS, RBPMS2, RBSN, RBX1, RC3H1, RC3H2, RCAN1, RCAN2, RCAN3, RCBTB1, RCBTB2, RCC1, RCC1L, RCC2, RCCD1,
RCE1, RCHY1, RCL1, RCN1, RCN2, RCN3, RCOR1, RCOR2, RCOR3, RDH10, RDH11, RDH13, RDH14, RDM1, RDX, RECK, RECQL, RECQL4, RECQL5, REEP1, REEP2, REEP3, REEP4, REEP5, REEP6,
REL, RELA, RELB, RELCH, RELL1, RELL2, RELN, RELT, REM2, RENBP, REPIN1, REPS1, REPS2, RER1, RERE, RESF1, REST, RET, RETREG1, RETREG2, RETREG3, RETSAT, REV1, REV3L, REX1BD,
REXO1, REXO2, REXO4, REXO5, RFC1, RFC2, RFC3, RFC4, RFC5, RFESD, RFFL, RFK, RFLNA, RFNG, RFPL2, RFT1, RFTN1, RFWD3, RFX1, RFX2, RFX3, RFX5, RFX7, RFXANK, RFXAP,
RGCC, RGL1, RGL2, RGMA, RGMB, RGP1, RGS10, RGS12, RGS14, RGS16, RGS17, RGS19, RGS2, RGS20, RGS3, RGS5, RGS7, RGS9, RGS9BP, RHBDD1, RHBDD2, RHBDD3, RHBDF1, RHBDF2, RHBDL1,
RHBDL2, RHBDL3, RHCE, RHEB, RHEBL1, RHNO1, RHOA, RHOB, RHOBTB1, RHOBTB2, RHOBTB3, RHOC, RHOF, RHOG, RHOQ, RHOT1, RHOT2, RHOV, RHPN1, RHPN2, RIBC1, RIC1, RIC8A, RIC8B, RICTOR,
RIDA, RIF1, RIGI, RILP, RILPL1, RILPL2, RIMKLA, RIMKLB, RIMOC1, RIMS1, RIMS2, RIMS3, RIMS4, RIN1, RING1, RINL, RINT1, RIOK1, RIOK2, RIOK3, RIOX1, RIOX2, RIPK1, RIPK2, RIPK4,
RIPOR1, RIT1, RITA1, RLF, RLIG1, RLIM, RMC1, RMDN1, RMDN2, RMDN3, RMI1, RMI2, RMND1, RMND5A, RMND5B, RMP64, RNASE4, RNASEH1, RNASEH2A, RNASEH2B, RNASEH2C, RNASEK, RNASEK-C17orf49, RNASEL, RNASET2,
RND1, RND2, RND3, RNF10, RNF103, RNF11, RNF111, RNF113A, RNF114, RNF115, RNF121, RNF122, RNF123, RNF125, RNF126, RNF128, RNF13, RNF130, RNF135, RNF138, RNF139, RNF14, RNF141, RNF144B, RNF145,
RNF146, RNF149, RNF151, RNF152, RNF157, RNF166, RNF167, RNF168, RNF169, RNF170, RNF181, RNF182, RNF185, RNF187, RNF19A, RNF19B, RNF2, RNF20, RNF207, RNF208, RNF213, RNF214, RNF215, RNF216, RNF217,
RNF220, RNF223, RNF225, RNF227, RNF24, RNF25, RNF26, RNF31, RNF32, RNF34, RNF38, RNF4, RNF40, RNF41, RNF43, RNF44, RNF5, RNF6, RNF7, RNF8, RNFT1, RNFT2, RNGTT, RNH1, RNMT,
RNPC3, RNPEP, RNPEPL1, RNPS1, RO60, ROBO1, ROBO2, ROBO3, ROCK1, ROCK2, ROGDI, ROM1, ROMO1, ROPN1L, ROR1, ROR2, RORA, RORB, RP2, RP9, RPA1, RPA2, RPA3, RPAIN, RPAP1,
RPAP2, RPAP3, RPE, RPF1, RPF2, RPGR, RPGRIP1L, RPH3AL, RPIA, RPL10, RPL10A, RPL11, RPL12, RPL13, RPL13A, RPL14, RPL15, RPL17, RPL17-C18orf32, RPL18, RPL18A, RPL19, RPL21, RPL22, RPL22L1,
RPL23, RPL23A, RPL24, RPL26, RPL26L1, RPL27, RPL27A, RPL28, RPL29, RPL3, RPL30, RPL31, RPL32, RPL34, RPL35, RPL35A, RPL36, RPL36A, RPL36A-HNRNPH2, RPL36AL, RPL37, RPL37A, RPL38, RPL39, RPL39L,
RPL3L, RPL4, RPL41, RPL5, RPL6, RPL7, RPL7A, RPL7L1, RPL8, RPL9, RPLP0, RPLP1, RPLP2, RPN1, RPN2, RPP14, RPP21, RPP25, RPP25L, RPP30, RPP38, RPP40, RPRD1A, RPRD1B, RPRD2,
RPRM, RPRML, RPS10, RPS10-NUDT3, RPS11, RPS12, RPS13, RPS14, RPS15, RPS15A, RPS16, RPS17, RPS18, RPS19, RPS19BP1, RPS2, RPS20, RPS21, RPS23, RPS24, RPS25, RPS26, RPS27, RPS27A, RPS27L,
RPS28, RPS29, RPS3, RPS3A, RPS4X, RPS5, RPS6, RPS6KA1, RPS6KA2, RPS6KA3, RPS6KA4, RPS6KA5, RPS6KA6, RPS6KB1, RPS6KB2, RPS6KC1, RPS6KL1, RPS7, RPS8, RPS9, RPSA, RPTOR, RPUSD1, RPUSD2, RPUSD3,
RPUSD4, RRAD, RRAGA, RRAGB, RRAGC, RRAGD, RRAS, RRBP1, RREB1, RRM1, RRM2, RRM2B, RRN3, RRP1, RRP12, RRP15, RRP1B, RRP36, RRP7A, RRP8, RRP9, RRS1, RSAD1, RSBN1, RSBN1L,
RSF1, RSL1D1, RSL24D1, RSPH1, RSPH14, RSPH3, RSPH4A, RSPH9, RSPO3, RSPRY1, RSRC1, RSRC2, RSRP1, RSU1, RTBDN, RTCA, RTEL1, RTEL1-TNFRSF6B, RTF1, RTF2, RTKN, RTKN2, RTL10, RTL5, RTL6,
RTL8A, RTL8B, RTL8C, RTN1, RTN2, RTN3, RTN4, RTN4IP1, RTN4R, RTN4RL1, RTN4RL2, RTRAF, RTTN, RUBCN, RUBCNL, RUFY1, RUFY2, RUFY3, RUMY1, RUMY2, RUMY4, RUNDC1, RUNDC3A, RUNDC3B, RUNX1,
RUNX1T1, RUNX3, RUSC1, RUSC2, RUSF1, RUVBL1, RUVBL2, RWDD1, RWDD2A, RWDD3, RWDD4, RXFP4, RXRA, RXRB, RXYLT1, RYBP, RYK, RYR1, RYR2, S100A1, S100A10, S100A11, S100A13, S100A14, S100A16,
S100A2, S100A4, S100B, S100PBP, S1PR1, S1PR2, S1PR3, S1PR4, S1PR5, SAA2, SAA2-SAA4, SAAL1, SAC3D1, SACK1B, SACK1D, SACK1E, SACK1G, SACK1H, SACM1L, SACS, SAE1, SAFB, SAFB2, SALL1, SALL2,
SAMD10, SAMD11, SAMD13, SAMD14, SAMD3, SAMD4A, SAMD4B, SAMD5, SAMD8, SAMHD1, SAMM50, SAMTOR, SANBR, SAP130, SAP18, SAP30, SAP30BP, SAP30L, SAPCD2, SAR1A, SAR1B, SARAF, SARDH, SARM1, SARNP,
SARS1, SARS2, SART1, SART3, SASS6, SAT1, SAT2, SATB1, SATB2, SAXO1, SAXO2, SAXO5, SAXO6, SAYSD1, SBDS, SBF1, SBF2, SBK1, SBK2, SBNO1, SBNO2, SC5D, SCAF1, SCAF11, SCAF4,
SCAF8, SCAI, SCAMP1, SCAMP2, SCAMP3, SCAMP4, SCAMP5, SCAND1, SCAND3, SCAP, SCAPER, SCARA3, SCARB1, SCARB2, SCARF1, SCARF2, SCD, SCD5, SCFD1, SCFD2, SCG3, SCGB2B2, SCIN, SCLT1, SCLY,
SCMH1, SCML1, SCML2, SCN1B, SCN3B, SCN4A, SCN4B, SCN5A, SCN8A, SCN9A, SCNM1, SCNN1A, SCO1, SCO2, SCOC, SCP2, SCPEP1, SCRIB, SCRN2, SCRN3, SCUBE1, SCUBE2, SCUBE3, SCYL1, SCYL2,
SCYL3, SDAD1, SDC1, SDC2, SDC4, SDCBP, SDCBP2, SDCCAG8, SDE2, SDF2, SDF2L1, SDF4, SDHA, SDHAF1, SDHAF2, SDHAF3, SDHAF4, SDHB, SDHC, SDHD, SDK1, SDK2, SDR39U1, SDR42E1, SDSL,
SEC11A, SEC11C, SEC13, SEC14L1, SEC14L2, SEC14L5, SEC16A, SEC16B, SEC22A, SEC22B, SEC22C, SEC23A, SEC23B, SEC23IP, SEC24A, SEC24B, SEC24C, SEC24D, SEC31A, SEC61A1, SEC61A2, SEC61B, SEC61G, SEC62, SEC63,
SECISBP2, SECISBP2L, SECTM1, SEH1L, SEL1L, SEL1L2, SELENBP1, SELENOF, SELENOH, SELENOI, SELENOK, SELENOM, SELENON, SELENOO, SELENOS, SELENOW, SEM1, SEMA3B, SEMA3C, SEMA3F, SEMA3G, SEMA4A, SEMA4B, SEMA4C, SEMA4D,
SEMA4F, SEMA5B, SEMA6A, SEMA6C, SEMA6D, SEMA7A, SENP1, SENP2, SENP3, SENP3-EIF4A1, SENP5, SENP6, SENP7, SENP8, SEPHS1, SEPHS2, SEPSECS, SEPTIN1, SEPTIN10, SEPTIN11, SEPTIN2, SEPTIN3, SEPTIN4, SEPTIN5, SEPTIN6,
SEPTIN7, SEPTIN8, SEPTIN9, SERAC1, SERBP1, SERF2, SERGEF, SERHL2, SERINC1, SERINC2, SERINC3, SERINC4, SERINC5, SERP1, SERP2, SERPINB1, SERPINB6, SERPINB8, SERPINE1, SERPINE2, SERPING1, SERPINH1, SERPINI1, SERTAD1, SERTAD2,
SERTAD3, SERTAD4, SERTM1, SESN1, SESN2, SESN3, SESTD1, SET, SETBP1, SETD1A, SETD1B, SETD2, SETD3, SETD4, SETD5, SETD6, SETD7, SETD9, SETDB1, SETDB2, SETMAR, SETX, SEZ6L, SEZ6L2, SF1,
SF3A1, SF3A2, SF3A3, SF3B1, SF3B2, SF3B3, SF3B4, SF3B5, SF3B6, SFI1, SFMBT1, SFMBT2, SFN, SFPQ, SFR1, SFRP1, SFRP4, SFRP5, SFSWAP, SFT2D1, SFT2D2, SFT2D3, SFTPC, SFXN1, SFXN2,
SFXN3, SFXN4, SFXN5, SGCA, SGCE, SGK1, SGK3, SGMS1, SGMS2, SGO1, SGO2, SGPL1, SGPP1, SGPP2, SGSH, SGSM1, SGSM2, SGSM3, SGTA, SGTB, SH2B1, SH2B2, SH2B3, SH2D2A, SH2D3A,
SH2D3C, SH2D4A, SH2D5, SH2D6, SH2D7, SH3BGR, SH3BGRL, SH3BGRL2, SH3BGRL3, SH3BP1, SH3BP2, SH3BP4, SH3BP5, SH3BP5L, SH3D19, SH3GL1, SH3GL2, SH3GL3, SH3GLB1, SH3GLB2, SH3KBP1, SH3PXD2A, SH3PXD2B, SH3RF1, SH3RF2,
SH3RF3, SH3YL1, SHANK2, SHARPIN, SHB, SHBG, SHC1, SHC2, SHC3, SHC4, SHCBP1, SHD, SHF, SHFL, SHISA2, SHISA4, SHISA5, SHISA7, SHISA8, SHISAL2B, SHKBP1, SHLD1, SHLD2, SHLD3, SHMT1,
SHMT2, SHOC2, SHOX2, SHPK, SHPRH, SHQ1, SHROOM1, SHROOM3, SHTN1, SIAE, SIAH1, SIAH2, SIDT2, SIGIRR, SIGMAR1, SIK2, SIK3, SIKE1, SIL1, SIM1, SIM2, SIN3A, SIN3B, SINHCAF, SIPA1,
SIPA1L1, SIPA1L3, SIRAL1, SIRAL2, SIRPA, SIRT1, SIRT2, SIRT3, SIRT4, SIRT5, SIRT6, SIRT7, SIVA1, SIX1, SIX2, SIX3, SIX4, SIX5, SIX6, SKA1, SKA2, SKA3, SKAP1, SKAP2, SKI,
SKIC2, SKIC3, SKIC8, SKIDA1, SKIL, SKOR1, SKP1, SKP2, SLAIN1, SLAIN2, SLBP, SLC10A3, SLC10A4, SLC10A7, SLC11A2, SLC12A1, SLC12A2, SLC12A4, SLC12A5, SLC12A6, SLC12A7, SLC12A9, SLC13A4, SLC15A1, SLC15A4,
SLC16A1, SLC16A10, SLC16A11, SLC16A12, SLC16A13, SLC16A2, SLC16A3, SLC16A4, SLC16A5, SLC16A6, SLC16A7, SLC16A8, SLC16A9, SLC17A5, SLC17A7, SLC17A9, SLC18A3, SLC19A1, SLC19A2, SLC1A1, SLC1A2, SLC1A4, SLC1A5, SLC1A6, SLC1A7,
SLC20A1, SLC20A2, SLC22A11, SLC22A15, SLC22A17, SLC22A23, SLC22A31, SLC22A4, SLC22A5, SLC23A2, SLC24A1, SLC25A1, SLC25A10, SLC25A11, SLC25A13, SLC25A14, SLC25A15, SLC25A16, SLC25A17, SLC25A19, SLC25A20, SLC25A22, SLC25A23, SLC25A24, SLC25A25
